Organism: Homo sapiens
Source: Orphanet rare diseases and associated genes

Associated genes (1):
- LAMA1 (laminin subunit alpha 1): disease-causing germline mutation(s) (loss of function), PMID:25105227

Disease: Ataxia-intellectual disability-oculomotor apraxia-cerebellar cysts syndrome
A rare neuro-ophthalmological disease characterized by nonprogressive cerebellar ataxia, delayed motor and language development and intellectual disability, in addition to ophthalmological abnormalities (e.g. oculomotor apraxia, strabismus, amblyopia, retinal dystrophy and myopia). Cerebellar cysts, cerebellar dysplasia and cerebellar vermis hypoplasia, seen on magnetic resonance imaging, are also characteristic of the disease.
Identifier: ORPHA:370022
Parent terms: is a Syndrome with a cerebellar malformation as a major feature; is a Syndrome with a posterior fossa cystic malformation as a major feature; is a Genetic syndrome with a cerebellar malformation as a major feature; is a Genetic syndrome with a posterior fossa cystic malformation as a major feature; is a Rare syndromic intellectual disability without multiple congenital anomalies/dysmorphic syndrome; is a Oculomotor apraxia
